forelimb bone
Mus musculus, Alliance of Genome Resources curated wild-type expression

Identifier: EMAPA:35933
Parent terms: is a limb bone; part of forelimb
Child terms with annotated genes: forearm bone (198); forelimb long bone (527); hand bone (89); upper arm bone (441)
Aspect: anatomical structure
Further genes annotated only to more specific terms: 523

Genes expressed here (14):
- Ano6 (anoctamin 6): (TS24, RNA in situ) PMID:22936354
- Runx2 (runt related transcription factor 2): (TS25, RNA in situ) PMID:20152828
- Dkk1 (dickkopf WNT signaling pathway inhibitor 1): (TS23, RNA in situ) PMID:16730481
- Postn (periostin, osteoblast specific factor): (TS24, immunohistochemistry) PMID:18040074
- Ihh (Indian hedgehog): (TS24, RNA in situ) PMID:22936354
- Ostn (osteocrin): (TS25, RNA in situ) PMID:14523025
- Runx3 (runt related transcription factor 3): (TS25, RNA in situ) PMID:20152828
- Efemp1 (epidermal growth factor-containing fibulin-like extracellular matrix protein 1): (TS23, RNA in situ) PMID:12915309
- Runx1 (runt related transcription factor 1): (TS25, RNA in situ) PMID:20152828
- Hoxa11 (homeobox A11): (TS26, knock-in reporter) PMID:31320650
- Atf5 (activating transcription factor 5): (TS28, RNA in situ) PMID:19712269; (TS26, RNA in situ) PMID:19712269; 3 more
- Id3 (inhibitor of DNA binding 3): (TS25, RNA in situ) PMID:7547505
- Col1a1 (collagen, type I, alpha 1): (TS23, RNA in situ) PMID:9755172
- Gli2 (GLI-Kruppel family member GLI2): (TS24, RNA in situ) PMID:20503377
